Organism: Homo sapiens
Source: Harmonizome dataset GO Biological Process Annotations 2025
Set type: biological process
Association: gene-biological process associations from curated gene annotations
Measurement: association by literature curation

Genes (7):
ABHD10, ABHD17A, ABHD17B, ABHD17C, LYPLA1, LYPLA2, PPT1

Gene set: macromolecule depalmitoylation
The removal of palymitoyl groups from a macromolecule. (Gene Ontology, GO_0098734)
Link: http://amigo.geneontology.org/amigo/term/GO:0098734
